Organism: Homo sapiens
Source: Harmonizome dataset GeneRIF Biological Term Annotations
Set type: biological term
Association: gene-biological term associations from literature-supported statements describing functions of genes
Measurement: association by literature curation

Genes (8):
SP1, CDX2, ELMO3, GPA33, HNF1A, CYP27A1, NR1I2, CDX1

Set: intestinespecific
